Organism: Homo sapiens
Source: miEAA, miRPathDB Reactome mature

microRNAs (6):
- hsa-miR-1261
- hsa-miR-146a-3p
- hsa-miR-194-5p
- hsa-miR-4766-5p
- hsa-miR-652-3p
- hsa-miR-6822-3p

microRNA set: HDMs demethylate histones
